Prepupa
Homo sapiens, Enrichr library Jensen TISSUES

Set type: genes or proteins expressed in a tissue or cell type
Resource: http://tissues.jensenlab.org/

Genes (11):
BRK1 DDX20 DLST HAGH ICE1 NR5A1 NR5A2 RPL3 SP140 TREH ZPBP
